# DG(20:3(8Z,11Z,14Z)/24:1(15Z)/0:0)

Organism: Homo sapiens
Source: Harmonizome dataset HMDB Metabolites of Enzymes
Set type: metabolite
Association: protein-metabolite associations by manual literature curation
Measurement: association by literature curation

Genes (120):
AGK, AKAP13, ARAF, ARHGAP29, ARHGAP45, ARHGEF2, ARHGEF28, AWAT1, AWAT2, BRAF, CDC42BPA, CDC42BPB, CDC42BPG, CDIPT, CDS1, CDS2, CEL, CHN1, CHN2, CHPT1, CIT, DAGLA, DAGLB, DEF8, DGAT1,
DGAT2, DGAT2L6, DGKA, DGKB, DGKD, DGKE, DGKG, DGKH, DGKI, DGKK, DGKQ, DGKZ, GAL3ST1, GMIP, KSR1, KSR2, LIPC, LIPE, LIPF, LIPG, LPL, MOGAT1, MOGAT2, MOGAT3, MYO9A,
MYO9B, PCYT1A, PDZD8, PGS1, PITPNM1, PLCB1, PLCB2, PLCB3, PLCB4, PLCD1, PLCD3, PLCD4, PLCE1, PLCG1, PLCG2, PLCH1, PLCH2, PLCZ1, PLEKHM1, PLEKHM1P1, PLEKHM3, PLPP1, PLPP2, PLPP3, PNLIP,
PNLIPRP1, PNLIPRP2, PNLIPRP3, PNPLA2, PNPLA3, PNPLA4, PRKCA, PRKCB, PRKCD, PRKCE, PRKCG, PRKCH, PRKCI, PRKCQ, PRKCZ, PRKD1, PRKD2, PRKD3, RACGAP1, RAF1, RAPGEF2, RASGRP1, RASGRP2, RASGRP3, RASGRP4,
RASSF1, RASSF5, ROCK1, ROCK2, SGMS1, SGMS2, SNTG1, STAC, STAC2, STAC3, TNS2, TRPC3, TRPC6, TRPC7, UNC13A, UNC13B, UNC13C, VAV1, VAV2, VAV3

Link: http://www.hmdb.ca/metabolites/HMDB07500
